GO term: interleukin-27 receptor activity
Species: Bos taurus
Database: Gene Ontology annotations
Description: Combining with interleukin-27 and transmitting the signal from one side of the membrane to the other to initiate a change in cell activity.
Identifier: GO:0045509
Synonyms: IL-27 receptor activity; IL-27R
Parent terms: is a interleukin-17 receptor activity
Aspect: molecular function
Evidence codes: IEA electronic annotation

Genes annotated directly (2):
- IL27RA (interleukin 27 receptor subunit alpha): enables, IEA
- IL6ST (interleukin 6 cytokine family signal transducer): enables, IEA
